# Insulin insensitivity

Organism: Homo sapiens
Source: Human Phenotype Ontology gene annotations

Decreased sensitivity toward insulin.

Genes with this phenotype in their diseases (3):
- AR (androgen receptor): Partial androgen insensitivity syndrome (ORPHA:90797, occasional)
- CNBP (CCHC-type zinc finger nucleic acid binding protein): myotonic dystrophy type 2 (OMIM:602668); Proximal myotonic myopathy (ORPHA:606, frequent)
- IGFALS (insulin like growth factor binding protein acid labile subunit): Short stature due to primary acid-labile subunit deficiency (ORPHA:140941, frequent); short stature due to primary acid-labile subunit deficiency (OMIM:615961)

Identifier: HP:0008189
Parent terms: is a Abnormal glucose homeostasis
